microRNA set: RP5-1103G7.4
Species: Homo sapiens
Database: miEAA, NPInter mature

microRNAs (1):
hsa-miR-106a-3p
